THALIDOMIDE
Homo sapiens, Harmonizome dataset DGIdb Drug Targets 2026

Link: https://dgidb.org/results?searchType=drug&searchTerms=THALIDOMIDE
Set type: drug
Association: protein-drug associations by data aggregation and curation
Measurement: association by data aggregation

Genes (36):
MECOM CHST3 SULT1C4 SPG7 CYP4B1 ABCC6 ATP7A XRCC5 GSTT1 DDB1 CUL4A RPL13 ERCC1 SLC10A2 IL6R RBX1 VWF CRBN HGF F2R NAT2 FCGR3B ITGB2 FGF2 CTLA4
CTNNB1 HLA-B FCGR3A TNF NFKB1 FGFR2 VEGFA PPARD PTGS2 CYP2C19 CYP1A2
